# mannitol 2-dehydrogenase (NADP+) activity

Organism: Candida albicans SC5314
Source: Gene Ontology annotations
Aspect: molecular function
Evidence codes: IDA direct assay

Catalysis of the reaction: D-mannitol + NADP+ = D-fructose + H+ + NADPH.

Genes annotated directly (1):
- SOU1 (Sou1p): enables, IDA PMID:16134116

Identifier: GO:0050085
Parent terms: is a oxidoreductase activity, acting on the CH-OH group of donors, NAD or NADP as acceptor
